Vaccinia
Homo sapiens, Harmonizome dataset DISEASES Text-mining Gene-Disease Association Evidence Scores 2025

A viral infectious disease that results_in infection, located_in skin, has_material_basis_in Vaccinia virus, which is used as a live vaccine against smallpox. The virus is transmitted_by contact with the vaccination site before it has healed, or transmitted_by fomites that have been contaminated with live virus from the vaccination site. The infection has_symptom rash, has_symptom fever, and has_symptom body aches. (Human Disease Ontology, DOID_3298)

Set type: disease
Association: gene-disease associations from automated text-mining of biomedical literature
Measurement: association by text-mining

Genes (681):
CD8A, CD4, IFNG, TK2, CD58, CSF2, IL2, CD80, ENPEP, ITIH4, DUSP3, EIF2AK2, VRK3, IFNA1, VRK1, IFNB1, VRK2, CYB5R3, ERVW-1, TNF, IL15, ICAM1, IRF3, TLR3, IL4,
HLA-A, CTLA4, WASL, RNGTT, CD46, CD40LG, IFNAR1, LAMP1, CD40, PRF1, ACKR5, IL10, GLB1, CD28, CD276, ITGAX, CCR5, TLR9, SELL, CTAG1B, GZMB, CD86, TLR7, KLRG1, MUC1,
IFIH1, RNASEL, PTPRC, CD69, SLC5A5, CD274, PMEL, IL6, CCL5, TNFRSF9, CGAS, NCK1, IL1B, IL7, EMB, PAPOLB, IL18, CCR7, ERVFRD-1, CXCL10, TNFRSF4, ERV3-1, PAPOLA, CD27, IRF7,
ITGAE, STAT1, CALR, PAPOLG, CD19, FURIN, PXDNL, PXDN, FCGR3A, GP2, H2BC21, FOXP3, CEACAM5, ITGAM, CD44, KLK3, FCGR3B, MAVS, EIF4E, WIPF1, TLR4, TBX21, IL7R, TLR2, MYD88,
CCL4, HLA-B, TNFSF9, ISG15, SH2D3A, GTPBP1, TP53, BANF2, TGFB1, EIF4G1, CCL3, XRN1, LY75, FLT3LG, FHOD1, LY75-CD302, DDX53, CCL2, CXCR3, IL1A, TBK1, TNFSF4, MAGEA3, CXCR4, ALB,
KLRK1, BANF1, OAS2, ZBP1, IL5, DHDH, TPBG, IL24, AOC3, EOMES, TLR8, EGFR, IL17A, ACTB, CXCL9, VGF, SPDEF, IFIT1, ACE2, MYOM2, BATF3, C4B, GYPC, STAT2, IL13,
PRSS57, ERBB2, SH2D3C, HAVCR2, LAG3, RRAD, AKT1, MX1, CXCL11, PDCD1, CD70, OAS1, PFN3, CD55, PFN4, GAPDH, CMTR1, FASLG, ACKR1, CXCL8, UPRT, PVR, SRC, NCR1, IL15RA,
IFNAR2, NECTIN1, BDKRB1, DUSP1, FOLH1, OAS3, RAG1, GOLPH3, CDC42, BCL2, CEP70, EIF2S1, IRF1, WAS, DHX58, C4A, ICOS, PSCA, CLEC9A, TRIM5, TNFRSF18, PSMB9, FCGR2B, ITGA4, IFNA2,
FCGR2A, IDO1, IKBKE, EGF, TOP1, CD209, SLAMF1, GUSB, EIF4A1, TYR, PFN1, PDCD1LG2, IRF9, IFI16, EIF4A2, SLCO6A1, AIM2, TWF2, NFKB1, FAS, ADAR, MYC, MYBPH, CASP8, CD247,
MSLN, CR2, IL2RB, ADCY10, CD83, TMBIM4, TNFRSF1A, HSPA4, DCP2, CASP1, C3, KLRC1, TNFRSF14, KLRD1, CAMP, PIK3CG, PRDM1, PIK3CD, STAT3, B2M, ZC3HAV1, PIK3CA, SCD5, TOP1MT, ITGAL,
MTOR, TAPBP, HLA-E, SERPINA5, PIK3CB, TMSB10, RNMT, GPN2, THBS1, APOBEC3G, CXADR, ITSN1, CCR2, GRB2, HLA-C, ANXA5, CD1D, CCL19, SAMHD1, RIPK3, G3BP1, TFRC, MAGEA1, EIF1, FHDC1,
CMBL, PYDC1, CD38, ASZ1, OASL, BIRC5, HMGB1, IRAK2, IFNA17, CASP3, DUT, ACTA1, DDX3X, JAK1, JUN, SRSF1, NECTIN4, SAMD9, IFIT2, CXCR5, TNFSF10, TLR5, ANKLE2, HSP90AB1, BCL2L1,
VASP, IFNL1, ARHGEF6, NCAM1, TRAF6, CCL26, HSP90AA1, DUSP5, PPP1CA, DCT, IDO2, TERT, DTYMK, MLKL, NCR3, BST2, IFNGR1, MAGED4B, RAG2, LIG1, KIR2DL3, FOLR1, CX3CR1, BCL2L11, IL1R1,
PPA1, KLRC2, NELFCD, FN1, CCL21, ZNF79, EIF5, CTRB2, CXCL12, IFITM3, MUC5B, CTRB1, TLR1, CSF1, IFNA4, AXL, HSP90B1, LILRB1, DAG1, ITGA1, TIGIT, MAGED4, CTSS, RSAD2, PTS,
PABPC1, ZNF598, CTTNBP2, SPN, AHCY, TMPRSS2, GZMA, PRB4, IRF4, EPCAM, LOC102723996, TRIM25, CD47, COL18A1, XCL1, SIGLEC1, EIF2AK4, STING1, NECTIN2, HSPD1, ARF1, WASHC2C, ZAP70, CIDEB, DEFB4A,
HCLS1, NCBP2, CD207, DICER1, SYK, SIRPA, IL3, TRAF3, DHX36, CXCL1, IRF8, EEF1A1, SAMD9L, ABCE1, TYK2, RIPK1, EIF4B, MBTPS1, STEAP1, ARG1, LCK, PLG, IL2RA, TCEA2, MX2,
PLIN3, ALPI, TCEA1, RABIF, PRKDC, CD81, RAB5A, HLA-DRB1, DIABLO, TIA1, NLRP1, IFNA5, IL12RB1, NCR2, FLG, CCL22, IRF5, RHOA, ACKR2, NFKBIA, CCL20, EEF2, TPP2, TYRO3, DXO,
DCPS, FADD, ATAD1, AR, IL2RG, TGS1, MBP, PSMB8, VIL1, SERP2, MAPK3, S1PR1, HBZ, DHX9, UNG, CCR6, ADSS2, CCL11, DNAH8, IL18R1, PPA2, SOCS1, CTTN, USH2A, CCRL2,
PTEN, FCER1G, PECAM1, C1R, B3GAT1, IFNA7, GPN3, TYRP1, DBT, UBA7, IL22, TCEA3, PCDHGB5, TXK, BCR, BCL6, CSF3, CMTR2, IFNA10, CFLAR, ZNF683, LTA, CLEC4M, NLRP3, SDC1,
IFNE, CD1C, IFNA21, CXCR6, IFNA14, IFNA8, IFNA6, SELP, ADA, HERC5, KIR2DL1, ENTPD1, RACK1, INS, FLG2, DDX17, IFNA13, NPTN, EXOSC4, FOLR2, IFNA16, ERAP1, CNOT1, CD34, VCP,
MANEA, FLNB, TYROBP, CYCS, EMD, HPRT1, FCGR1A, SLC9C1, CLEC7A, CHUK, C8A, TBL1X, IZUMO1R, TBXT, PTK2B, KLC1, GPT, FYN, IKBKB, AFDN, H3C12, MYH14, MICB, LTF, IL9,
BRAF, EFNB2, CD2, FOLR3, HLA-DMA, LOC102723407, CANX, PIK3C3, NCBP1, IFNL2, XCR1, SUMO1, EPHA2, ARPC5L, PSG5, CYTH1, ARG2, MAPK1, ICOSLG, IRF2, H3C13, CD3E, FCRL5, TNFRSF10A, TNFSF13B,
STAT5B, H3-3B, IFIT3, JAK2, PDIA3, NCK2, BECN1, TLR6, IL33, RADIL, PSEN2, WIPF3, PLAT, KRAS, CASP9, STAC, SPIRE1, UBE2L6, TIRAP, STAT5A, TNFSF18, CXCR2, WT1, CHRM1, CD33,
H3-4, THY1, H3-5, ITGB1, USP18, ANO7, GPN1, SPECC1, EIF3B, TSLP, GAS6, NOD2, PTGS2, ISG20, TANK, KDR, RB1, CSF1R, ARF6, PHGDH, SPAM1, POLI, CFL2, CCR1, NUCLEOLIN,
DUSP23, CFL1, DDX41, CCR9, STYX, BAX, DOK1, BDKRB2, SSTR2, IKBKG, CIITA, IFITM1, HLA-G, TBP, BTLA, SHMT1, CD59, EIF2AK3, TIAL1, ANK2, CENPV, STAT6, TNC, CDH1, NT5E,
CD24, MICA, DEFB103A, MPPE1, IL12RB2, LMLN, FGF2, RPS20, SERPINH1, RPS6KB1, CTSL, GPR180, ATP6V0D1, PPP1R15A, HBEGF, NCR3LG1, HLA-DPB1, PTPN1, PSMB10, TICAM1, CDR2, CTNNB1, ICAM3, TNFSF8, MRC1,
LGALS4, XPO1, KLRC3, MICAL2, TCF7, FCGRT, EEF1A2, PAK1, CD160, ATM, AGFG1, PARP1, ACAP2, HIF1A, ARMC3, ZYX, ANK1, SOCS3, CDKN2A, TRAT1, GUCY2C, IL10RA, UBE2E2, HBB, RBMS2,
KLRB1, DUSP6, VCAM1, SSR2, PTPN11, CTRL
